Organism: Homo sapiens
Source: GenCC gene-disease validity submissions

Genes (1):
- IL12B (interleukin 12B): definitive (autosomal recessive, Ambry Genetics); strong (autosomal recessive, Labcorp Genetics (formerly Invitae)) PMID:11753820 PMID:23429356; supportive (autosomal recessive, Orphanet); strong (autosomal recessive, PanelApp Australia) PMID:9854038 PMID:11753820

Disease: Mendelian susceptibility to mycobacterial diseases due to complete IL12B deficiency
Identifier: MONDO:0013954
